# semaphorin-plexin signaling pathway

Organism: Danio rerio
Source: Gene Ontology annotations
Aspect: biological process
Evidence codes: IBA biological aspect of ancestor; IEA electronic annotation

The series of molecular signals generated as a consequence of a semaphorin receptor (composed of a plexin and a neurophilin) binding to a semaphorin ligand.

Genes annotated directly: involved in, IEA; IBA (7):
plxnb3 plxna4 plxnb1a plxna2 plxnc1 plxna3 plxna1a

Genes annotated directly: involved in, IBA (18):
si:dkey-49n23.1, sema3aa, sema3b, sema4ab, sema3c, sema4f, sema4aa, sema6d, sema5ba, sema4gb, sema3ab, si:ch211-113g11.6, sema4e, sema3d, sema7a, sema4d, sema5a, sema3e

Genes annotated directly: involved in, IEA (4):
- nrp1a (neuropilin 1a)
- plxnb2b (plexin b2b)
- plxnb2a.3 (plexin b2a, tandem duplicate 3)
- plxnb1b (plexin b1b)

Identifier: GO:0071526
Synonyms: semaphorin-plexin signalling pathway
Parent terms: is a cell surface receptor signaling pathway
